Gene set: ISOTRETINOIN
Species: Homo sapiens
Database: Enrichr library DGIdb Drug Targets 2024
Set type: protein targets of a drug or compound
Resource: https://dgidb.org/

Genes (9):
BCL2 AR RARB VDR RARA TG RARG LPL CA3
